ZNF34 (zinc finger protein 34)
Homo sapiens, ChEA3 tissue library, liver

Content: genes co-expressed with the factor in samples of this tissue

Co-expressed genes (300):
AURKC, LYG1, AC002985.3, AC087499.8, C9orf43, DEFB112, PMF1-BGLAP, ZNF572, ASIP, CTC-260E6.2, INMT-MINDY4, EIF1P7, CHURC1-FNTB, ARPC4-TTLL3, OR4K6P, TSKS, NSMCE1, ZBTB49, INTS14, CATSPER3, SPAG7, RNF25, ALKBH2, CES1P1, RNF130,
RP3-369A17.6, RP4-813F11.3, AC009491.2, RP11-213N20.1, RP11-809F4.4, ATP5F1EP1, AC008074.1, RP1-90J20.10, RP11-147B8.2, RP11-167H9.1, MRPL57P1, DHX40P1, AC004386.3, AGPAT5P1, CDY20P, FAM197Y1P, GU182351.11, RCC2P2, RP11-408E5.8, RPL18AP17, USP9YP33, WI2-2221J1.1, DEFB107A, RP13-359K18.1, MRPL50P4,
AUP1, RP11-340I6.11, AC007967.4, RP11-156J23.1, UBL5P1, ZHX1-C8orf76, TMEM59, ZFP91-CNTF, AC006335.10, RP11-212D3.2, IGLVV-66, RP1-225L15.1, RP11-386D6.3, RP5-1004I9.2, HSPE1P24, RP11-485B17.3, ABC9-43961700F1.1, AC004866.1, AC005042.1, AC006133.3, AC006499.9, AC007322.5, AC008622.1, AC008641.1, AC009121.1,
LINC03052, AC010086.5, AC010154.2, AC010518.3, AC011380.1, AC012363.1, AC015818.6, AC016734.1, AC018902.1, AC022210.1, AC023274.4, AC026449.1, AC027124.3, AC055866.1, AC063956.1, AC063956.2, AC069157.1, AC069499.1, AC073130.2, AC091304.1, AC098784.1, AC104581.1, AC105009.1, AC107399.1, AC126407.1,
AC137675.1, AF196972.10, AL049872.1, AL135842.1, AL138751.1, AL158839.1, AL162426.1, AL356135.1, AP001888.1, BPY2DP, CDY11P, CDY12P, CDY13P, CDY14P, CDY17P, CDY23P, CDY2B, CDY3P, CDY5P, CDY8P, CDY9P, CH17-184J24.2, CH17-184J24.3, CH17-184J24.4, CH17-184J24.5,
CH17-220P3.1, CH17-220P3.2, CH17-220P3.3, CH17-223I5.10, CH17-223I5.7, CHEK2P4, COTL1P2, CR759815.1, CR847794.1, CT476828.15, CT476828.7, CT476828.8, CTD-2031P19.4, CTD-2526L21.2, CTD-3093M3.1, CTD-3216D2.4, DASS-23B5.2, DASS-397D15.5, DEFB108A, DEFB114, DLGAP5P1, DNAJC19P2, DNAJC19P3, DUX4L1, DUX4L2,
DUX4L21, DUX4L3, DUX4L5, DUX4L6, FABP5P13, FAM90A22, FCF1P9, GU182339.6, GU182343.5, GU182353.5, GU182354.3, GU182354.5, GU182355.5, GU182358.3, HCG19P, HLA-N, HSFY6P, HSFY7P, HSFY8P, IGHD1-1, IGHD1-14, IGHD1-20, IGHD1-26, IGHD1-7, IGHD1OR15-1A,
IGHD1OR15-1B, IGHD2-21, IGHD2OR15-2A, IGHD2OR15-2B, IGHD3OR15-3A, IGHD3OR15-3B, IGHD4-11, IGHD4-17, IGHD4-23, IGHD4-4, IGHD4OR15-4A, IGHD4OR15-4B, IGHD5-12, IGHD5-18, IGHD5-24, IGHD5-5, IGHD5OR15-5A, IGHD5OR15-5B, IGHD6-13, IGHD6-19, IGHD6-25, IGHD6-6, IGHD7-27, IGHV1OR16-2, IGHVII-15-1,
IGHVII-62-1, IGHVII-65-1, IGHVIII-22-2, IGHVIII-5-1, IGHVIII-67-2, IGKV2D-19, IGKV2D-36, IGKV3D-34, IGLV3-31, IGLVI-42, IGLVVII-41-1, KB-1582A10.2, KRT18P53, KRTAP9-10P, KSR1P1, LL22NC03-23C6.15, MICG, MRPS16P3, MTCO1P56, MTCO2P3, MTND1P1, MTND2P3, MTND3P3, MTND4LP19, MTND6P1,
NDUFA5P7, NEK4P1, NMTRS-TGA3-1, OR11H2, OR1M4P, OR2N1P, OR2U2P, OR4A42P, OR4K13, OR51C4P, OR8I1P, PNPLA4P1, PRAMEF29P, RAB9AP5, RBBP4P6, RBMY2KP, REXO1L10P, REXO1L6P, REXO1L9P, RP1-169P22.2, RP1-37N7.7, RP1-66C13.2, RP11-100N3.2, RP11-105L10.1, RP11-109F19.1,
RP11-121C1.1, RP11-1236K1.11, RP11-1437A8.2, RP11-144A16.5, RP11-145M9.2, RP11-157B13.1, RP11-157B13.10, RP11-157B13.14, RP11-157F24.1, RP11-163O19.11, RP11-183E24.1, RP11-185J20.2, RP11-1O2.2, RP11-21I4.4, RP11-23E10.5, RP11-241N4.2, RP11-248E9.4, RP11-289I10.3, RP11-296L20.1, RP11-31A23.1, RP11-324E6.8, RP11-32B5.4, RP11-332E19.1, RP11-344N17.13, RP11-344N17.2,
RP11-359P14.3, RP11-373F14.1, RP11-37O16.8, RP11-390C19.1, RP11-395E19.5, RP11-404J24.1, RP11-421H10.2, RP11-432M8.4, RP11-435I10.6, RP11-441G8.1, RP11-450H5.3, RP11-463J7.1, RP11-467N20.6, RP11-467N20.8, RP11-475F14.1, RP11-483E23.12, RP11-485B17.9, RP11-500K19.2, RP11-529A4.10, RP11-529J17.5, RP11-52B19.8, RP11-534P19.1, RP11-536C10.22, RP11-536P16.11, RP11-536P16.3
